# Fosl1 (fos-like antigen 1)

Organism: Mus musculus
Source: TransmiR v3, ChIP-seq

Level 1: binding at a predicted promoter (166):
mmu-mir-7031, mmu-mir-1942, mmu-mir-6977, mmu-mir-293, mmu-mir-7006, mmu-mir-686, mmu-mir-8114, mmu-mir-7681, mmu-mir-1231, mmu-mir-6909, mmu-mir-6236, mmu-mir-7090, mmu-mir-708, mmu-mir-691, mmu-mir-12196, mmu-mir-7656, mmu-mir-3093, mmu-mir-7078, mmu-mir-29a, mmu-mir-3074-1, mmu-mir-6922, mmu-mir-101c, mmu-mir-3075, mmu-mir-7044, mmu-mir-7680,
mmu-mir-130a, mmu-mir-1839, mmu-mir-8095, mmu-mir-19a, mmu-mir-7119, mmu-mir-7061, mmu-mir-30e, mmu-mir-12201, mmu-mir-6362, mmu-mir-12198, mmu-mir-7022, mmu-mir-5113, mmu-mir-7050, mmu-mir-6406, mmu-mir-125b-1, mmu-mir-6376, mmu-mir-214, mmu-let-7e, mmu-mir-7054, mmu-mir-3089, mmu-mir-378c, mmu-mir-7688, mmu-mir-6537, mmu-mir-139, mmu-mir-6935,
mmu-mir-6365, mmu-mir-3081, mmu-mir-7063, mmu-mir-199a-2, mmu-mir-9-1, mmu-mir-12202, mmu-mir-1941, mmu-mir-138-2, mmu-mir-3097, mmu-mir-12197, mmu-mir-6951, mmu-mir-17, mmu-mir-8100, mmu-mir-5104b, mmu-mir-6539, mmu-mir-132, mmu-mir-362, mmu-mir-12203, mmu-mir-7235, mmu-mir-6416, mmu-mir-294, mmu-mir-1947, mmu-mir-6921, mmu-mir-12195, mmu-mir-1948,
mmu-mir-291b, mmu-mir-196b, mmu-mir-125b-2, mmu-mir-6391, mmu-mir-12185, mmu-mir-687, mmu-mir-501, mmu-mir-365-2, mmu-mir-6346, mmu-mir-500, mmu-mir-204, mmu-mir-8120, mmu-mir-3059, mmu-mir-8111, mmu-mir-568, mmu-mir-7212, mmu-mir-6973b, mmu-mir-1905, mmu-mir-1970c, mmu-mir-188, mmu-mir-9769, mmu-mir-6956, mmu-mir-2861, mmu-mir-92a-1, mmu-mir-19b-1,
mmu-mir-688, mmu-mir-1945, mmu-mir-196a-1, mmu-mir-7021, mmu-mir-12192, mmu-mir-7075, mmu-mir-5129, mmu-mir-1190, mmu-mir-5710, mmu-mir-6380, mmu-mir-6957, mmu-mir-203, mmu-mir-705, mmu-mir-6374, mmu-mir-6352, mmu-mir-12193, mmu-mir-30a, mmu-mir-12182, mmu-mir-295, mmu-mir-350, mmu-mir-3960, mmu-mir-7685, mmu-mir-290a, mmu-mir-99b, mmu-mir-6394,
mmu-mir-6516, mmu-mir-129-1, mmu-mir-6926, mmu-mir-20a, mmu-mir-7226, mmu-mir-6407, mmu-mir-3471-1, mmu-mir-125a, mmu-mir-5112, mmu-mir-29b-1, mmu-mir-12181, mmu-mir-291a, mmu-mir-721, mmu-mir-12183, mmu-mir-7079, mmu-mir-30c-1, mmu-mir-135b, mmu-mir-7081, mmu-mir-532, mmu-mir-3057, mmu-mir-292a, mmu-mir-7671, mmu-mir-7687, mmu-mir-491, mmu-mir-212,
mmu-mir-6969, mmu-mir-18a, mmu-mir-760, mmu-mir-6974, mmu-mir-7077, mmu-mir-6911, mmu-mir-7085, mmu-mir-6938, mmu-mir-5103, mmu-mir-6955, mmu-mir-3971, mmu-mir-6932, mmu-mir-7665, mmu-mir-6403, mmu-mir-6405, mmu-mir-8115

Level 2: binding at a promoter supported by high-throughput data (146):
mmu-let-7a-2, mmu-mir-100, mmu-mir-1188, mmu-mir-1192, mmu-mir-1193, mmu-mir-1197, mmu-mir-127, mmu-mir-134, mmu-mir-136, mmu-mir-143, mmu-mir-145a, mmu-mir-146a, mmu-mir-148a, mmu-mir-154, mmu-mir-1894, mmu-mir-1906-1, mmu-mir-191, mmu-mir-1929, mmu-mir-1938, mmu-mir-1943, mmu-mir-1956, mmu-mir-1960, mmu-mir-1962, mmu-mir-199a-1, mmu-mir-210,
mmu-mir-219b, mmu-mir-21a, mmu-mir-22, mmu-mir-26a-2, mmu-mir-26b, mmu-mir-299a, mmu-mir-300, mmu-mir-3060, mmu-mir-3070-1, mmu-mir-3070-2, mmu-mir-3072, mmu-mir-3084-1, mmu-mir-30d, mmu-mir-3102, mmu-mir-3108, mmu-mir-3109, mmu-mir-32, mmu-mir-320, mmu-mir-323, mmu-mir-329, mmu-mir-33, mmu-mir-337, mmu-mir-341, mmu-mir-343, mmu-mir-369,
mmu-mir-370, mmu-mir-376a, mmu-mir-376b, mmu-mir-376c, mmu-mir-377, mmu-mir-379, mmu-mir-380, mmu-mir-381, mmu-mir-382, mmu-mir-409, mmu-mir-410, mmu-mir-411, mmu-mir-412, mmu-mir-425, mmu-mir-431, mmu-mir-432, mmu-mir-433, mmu-mir-434, mmu-mir-453, mmu-mir-485, mmu-mir-487b, mmu-mir-493, mmu-mir-494, mmu-mir-495, mmu-mir-496a,
mmu-mir-5046, mmu-mir-5124a, mmu-mir-5130, mmu-mir-539, mmu-mir-540, mmu-mir-541, mmu-mir-543, mmu-mir-544, mmu-mir-546, mmu-mir-5616, mmu-mir-5618, mmu-mir-5619, mmu-mir-6371, mmu-mir-6399, mmu-mir-6400, mmu-mir-654, mmu-mir-6541, mmu-mir-664, mmu-mir-665, mmu-mir-666, mmu-mir-667, mmu-mir-668, mmu-mir-673, mmu-mir-678, mmu-mir-679,
mmu-mir-6896, mmu-mir-6904, mmu-mir-6905, mmu-mir-6917, mmu-mir-692-1, mmu-mir-6949, mmu-mir-6958, mmu-mir-6963, mmu-mir-6966, mmu-mir-6968, mmu-mir-6979, mmu-mir-698, mmu-mir-6984, mmu-mir-6990, mmu-mir-6996, mmu-mir-6997, mmu-mir-6998, mmu-mir-7001, mmu-mir-7004, mmu-mir-7008, mmu-mir-7014, mmu-mir-7016, mmu-mir-7017, mmu-mir-702, mmu-mir-7028,
mmu-mir-7034, mmu-mir-7036b, mmu-mir-7042, mmu-mir-7046, mmu-mir-707, mmu-mir-7071, mmu-mir-711, mmu-mir-7118, mmu-mir-7225, mmu-mir-7238, mmu-mir-758, mmu-mir-761, mmu-mir-7649, mmu-mir-7672, mmu-mir-7677, mmu-mir-770, mmu-mir-8097, mmu-mir-8098, mmu-mir-877, mmu-mir-882, mmu-mir-92b
